Gene group: P4-atpase phospholipid flippase subunits (FLIP-P4)
Species: Drosophila melanogaster
Database: FlyBase gene groups
Identifier: FBgg0001896
Parent terms: subgroup of P-type atpase transporters (P-TMT)
Child terms with annotated genes: Phospholipid transporting atpases (ATPIV) (6); P4-atpase phospholipid flippase accessory subunits (FLIP-P4-A) (1)

Phospholipid transporting atpases (ATPIV) (6):
ATP8A, ATP8B, CG31729, CG33298, CG4301, CG9981

P4-atpase phospholipid flippase accessory subunits (FLIP-P4-A) (1):
Cdc50
